Organism: Homo sapiens
Source: MSigDB 2026.2.Hs, GO biological process

Members (14):
- CRB2 (crumbs cell polarity complex component 2)
- CR1 (complement C3b/C4b receptor 1 (Knops blood group))
- SERPINB13 (serpin family B member 13)
- SEMG1 (semenogelin 1)
- A2ML1 (alpha-2-macroglobulin like 1)
- SERPINB8 (serpin family B member 8)
- SEMG2 (semenogelin 2)
- PRELID1 (PRELI domain containing 1)
- FETUB (fetuin B)
- PSENEN (presenilin enhancer, gamma-secretase subunit)
- TIMP1 (TIMP metallopeptidase inhibitor 1)
- SERPINB1 (serpin family B member 1)
- SPOCK3 (SPARC (osteonectin), cwcv and kazal like domains proteoglycan 3)
- VSIR (V-set immunoregulatory receptor)

Set: GOBP_REGULATION_OF_ENDOPEPTIDASE_ACTIVITY
regulation of endopeptidase activity
Exact source: GO:0052548
